Organism: Rattus norvegicus
Source: Reactome, Enrichment Map gene sets
Note: members projected from human orthologs

Genes (4):
- Pcsk6 (proprotein convertase subtilisin/kexin type 6)
- Pcsk5 (proprotein convertase subtilisin/kexin type 5)
- Ngf (nerve growth factor)
- Furin (furin (paired basic amino acid cleaving enzyme))

Pathway: NGF processing
Identifier: R-RNO-167060.1
